Organism: Homo sapiens
Source: Enrichr library BioPlex 2017
Set type: proteins that physically interact with the named protein or belong to its complex
Resource: http://bioplex.hms.harvard.edu/

Genes (13):
- DNAJC7 (DnaJ heat shock protein family (Hsp40) member C7)
- DOCK5 (dedicator of cytokinesis 5)
- TKT (transketolase)
- IL17RA (interleukin 17 receptor A)
- THBS3 (thrombospondin 3)
- GATD1 (glutamine amidotransferase class 1 domain containing 1)
- RFXANK (regulatory factor X associated ankyrin containing protein)
- RCCD1 (RCC1 domain containing 1)
- AK9 (adenylate kinase 9)
- IRF3 (interferon regulatory factor 3)
- BBS7 (Bardet-Biedl syndrome 7)
- CRYL1 (crystallin lambda 1)
- IQCF1 (IQ motif containing F1)

Gene set: C5orf34
